Organism: Drosophila melanogaster
Source: Gene Ontology annotations
Aspect: molecular function
Evidence codes: ISS sequence or structural similarity

Genes annotated directly (1):
- Orp8 (Oxysterol-binding protein-related protein 8): enables, ISS

GO term: phosphatidylserine-phosphatidylinositol-4-phosphate exchange activity
Catalysis of the reaction: a 1,2-diacyl-sn-glycero-3-phospho-(1D-myo-inositol 4-phosphate)(out) + a 1,2-diacyl-sn-glycero-3-phospho-L-serine(in) = a 1,2-diacyl-sn-glycero-3-phospho-(1D-myo-inositol 4-phosphate)(in) + a 1,2-diacyl-sn-glycero-3-phospho-L-serine(out). This reaction results in the exchange of phosphatidylserine (PS) for phosphatidylinositol-4-phosphate (PI(4)P) between membranes.
Identifier: GO:0160270
Parent terms: is a phosphatidylserine transfer activity; is a lipid exchange activity
